fermentative growth: decreased (galactose)
Saccharomyces cerevisiae S288C, Saccharomyces Genome Database phenotype annotations

Parent terms: is a fermentative growth: decreased

Genes whose perturbation gives this phenotype (1):
- BCY1 (cAMP-dependent protein kinase regulatory subunit BCY1): unspecified, heterozygous diploid PMID:16597929
